Gene set: ESR1 22446102 ChIP-Seq UTERUS Mouse
Species: Mus musculus
Database: Enrichr library ChEA 2022
Study: PMID:22446102
Set type: target genes near binding peaks of a transcription factor in ChIP experiments
Resource: https://maayanlab.cloud/chea3/

Genes (1183):
Srp9, Chst11, Myt1l, Sh3gl2, Rfx3, Slco5a1, Adamts2, St3gal5, Npas2, Ppp1r3c, Rab30, Lifr, Cd320, Thbs2, Col6a5, Fndc3b, Tbx3, Col4a2, Isoc1, Parp16, Cd86, Olfml1, Grik4, Rhobtb1, Zfhx3,
Wwp2, Rock2, Klf2, Dguok, Itpr1, Slc33a1, Ryr2, Ddah1, Gclc, Arhgef3, Sertad2, Mical2, Ppp1r12a, Tln2, Fhit, Id4, Itga2, Bcl7b, Htr2a, Add3, Egfl6, Lrrc17, Pkig, Prss23, Gata1,
Rgma, Fosl2, Adamts19, Tgfb2, Atp2b1, Fbxo7, Tnks2, Rps27l, Acaca, Nhs, Dap, Suclg2, Afap1l2, Hif1a, Ptprg, Pard3, Tec, Ak2, Vcpip1, Esr1, Usp1, Ece1, Gpx4, Camk1g, Gprc5d,
Sec13, Dyrk2, B4galt5, Meis1, Spock1, Gypc, Cplx2, Fmod, Rap1gap, Nfatc2, Apcdd1, Pbx1, Stag1, Rbms3, Nrap, Pgf, Ptgfr, Ogn, Atg7, Rara, Myh10, Uroc1, Plekhh2, Rspo3, Barx2, Nr3c1,
Lsm14a, Gphn, Herc1, Magi1, Erc1, Tbc1d4, Card10, Syne1, Thoc2, Fndc1, Spred2, Nedd4l, Csmd1, Crebl2, Il1r1, Gadd45a, Slc16a2, Arhgap20, Hmgcl, Rcan2, Hunk, Klkb1, Cntn2, Senp6, Fndc3a,
Pknox2, Ecm2, Pja2, Slc29a1, Il33, Kifc3, Smad7, Trerf1, Slc38a12, E2f3, Slc25a12, Myo6, Hsf2, Fbxw8, Baiap2l1, Jarid2, Fcer1g, Itgb1, Mmd, Fos, Ror1, Ror2, Rora, Emilin2, Pde4d, Ccdc42, Opcml,
Adh4, Mctp2, Adamts18, Fyn, Rere, Emcn, Elmo1, Exoc4, Top1, Ksr2, Sh3gl1, Pitpnb, Prkce, Glis1, Rbp2, Gnpnat1, Rasa3, Cacna2d3, Rai2, Prlr, Jph4, Spon1, Plce1, Btg1, Galnt11,
Cacna2d2, Cd83, Lrig1, Skap2, Atp8a1, Slc25a42, Snapc3, Tmtc2, Smtn, Edn1, Trim52, Il1r2, Mef2c, Mitf, Gk2, Lgr6, Ssr3, Rps6ka3, Htra1, Acad8, Ralgps2, Ptpn22, Smoc2, St3gal3, Mta1,
Rtn4, Adamtsl3, Akap7, Mbnl2, Mical3, Srgap2, Myot, Igfbp3, Lpp, Eng, Scgb1a1, Ndufs2, Scyl3, Kcnt2, Akap13, Tead2, Epc1, Camk2d, Sall1, Adcy5, Abr, Tnfsf10, Drd3, Smarcd3, Krt86,
Jag1, Dhcr24, Gramd1b, Nkd2, Foxj3, Ulk4, Myh9, Ablim1, Clic4, Lyplal1, Hbegf, Plxnc1, Prkca, Trpc7, Mfge8, Chmp1a, Ccdc80, Rnase11, Galnt7, Slc25a33, Smg6, Dhx40, Igf1, Gatad2b, Qpct,
Slc44a3, Cbx2, Ppp1r12b, Ccni, Hes1, Ampd3, Ikzf2, Slc25a30, Cdkn3, Kirrel3, Pon1, Psma1, Plekhg1, Otos, Slc27a6, Bbc3, Mbnl1, Ell, Eml1, Lrp1, Cldn10, Tbc1d22a, Sash1, Nek9, Stat3,
Limd1, Dync1i1, Adamtsl1, Krr1, Smad5, Pigp, Immp2l, Slc6a2, Nvl, Sec24d, Serpine2, Srgn, Rras2, Ret, Xpnpep1, Zeb2, Kcnmb1, Gria4, Nrip1, Pde10a, Cxcl12, Ldb2, Vtcn1, Synpo, Pde11a,
Ifnk, Dpp6, Ube4b, Egfr, Sf3b1, Mex3c, Capn8, Dpf3, Sgms1, Ttc27, Cdc7, Erlin2, Tiam2, Cd180, Rassf3, Clec14a, Fstl4, Csf2ra, Lrch1, Srebf1, Gpm6b, Ly86, Angptl4, Megf9, Lrtm1,
Cdh5, Sema3c, Slc27a2, Klhl26, Tnip3, Cnr1, Hdac8, Parva, Postn, Ss18, Myf6, Rps3, Fxyd6, Nmur2, C1qtnf3, Rbbp8, Serbp1, Arid2, Syt1, Prelp, Tspyl1, Cdkn1a, Ank3, Gpr156, Hdac4,
Thada, Ccdc68, Hnf4a, Sipa1l3, Irf4, Cald1, Laptm4a, Plekha5, Inhbb, Ccdc69, Pik3cb, Uvrag, Btbd3, Mmp19, Tacc1, Krt78, Trim32, Top2b, Tmem174, Spop, Gne, Mrc2, Faim2, Cacna2d1, Hspa12b,
Sncaip, Mfn1, Dennd2a, Rph3al, Mpdz, Rasef, Tuba1c, Atg4c, Bcas3, Tusc1, Epb41l2, Rxfp2, Adipor2, Ptpn1, Rassf8, Sulf2, Fzd8, Plscr4, Nfil3, Stk35, Tacc2, Cabin1, Cdh12, Cyp27a1, Gpr22,
Zp1, Prom1, Eln, Pdcd1lg2, Il6st, Lef1, Tcf21, Polr2e, Casp7, Csnk1g2, Map3k5, Cubn, Adamdec1, Pgrmc2, Tmem50b, Dynlrb2, Cdkn2aip, Stambpl1, Hs3st5, Megf11, Gprin3, Ptprm, Ankrd28, Stard13, Glce,
Adam12, Dhrs7, Aff3, Cacna1d, Homer1, Slc7a8, Prdm2, Pdk4, Sytl2, Mr1, Col15a1, Klf10, Art3, Scara5, Lemd1, Fmnl2, Actb, Qtgal, Slc25a13, Uts2, Csf3, Pkn1, Gas7, Abcc3, Tmco4,
Eda2r, Ifnar2, Dclk1, Plekha7, Lrp4, Steap3, Prps2, Auts2, F2r, Apbb2, Ncoa2, Fez2, Thbs4, Pld1, Rarb, Cdcp2, Aebp1, Crmp1, Anxa5, Tspan3, Spsb1, Iqsec3, Igsf10, Smarca2, Abca4,
Egflam, Myrip, Ypel2, Cdh11, Utrn, Igfbp7, Ppm1h, Ttc14, Thrb, Ap3s2, Flvcr2, Sema5a, Parp8, Tsga13, Lep, Ak5, Casz1, Psen2, Palld, Cav2, Mast4, Fgd4, Sc5d, Gna14, Mapkapk2,
Prkag2, Sh3bgrl, Tm9sf2, B3galt1, Ptges, Foxo1, Mastl, Hmgn3, Fbxl7, Zbtb40, Hsd11b2, Calml4, Hmgcll1, Ptpru, Nploc4, Flrt2, Zbtb7c, Nfe2l2, Kpna2, Ramp2, Mrps18a, Pak2, Rai1, Adh7, Actn4,
Wnt9b, Psd2, Lhfpl2, Polr3b, Anxa3, Tns1, Sdk1, Nuak1, Gli2, Lrch3, Pfkfb3, Frzb, Lepr, Gab2, Pag1, Hand2, Spred1, Rab6b, Dlgap1, Slc30a5, Jak2, Hmcn2, Col8a1, Ncoa7, Kcne4,
Stk39, Setbp1, Angel1, Ar, Prima1, Vps13b, Psmd7, Mthfd1l, Sgip1, Slc13a4, Egr3, Arhgef10l, Casr, Bbox1, Tef, Nbea, Rabep1, Appbp2, Rspo1, Traf3ip2, Lrfn2, Pgm5, Slc35f1, Ednrb, Cops8,
Plekhg3, Zcchc10, Bmf, Kcnh2, Prdm1, Ap3b1, Cd82, Pde7b, Prkar2b, Ptov1, Bmp2k, Agtr2, Myo16, Foxk1, Reck, Laptm4b, Hoxc6, Adam19, Enpp6, Plac8, Tshz2, Scyl1, Ltbp1, Ift122, Creb1,
Aptx, Tmcc3, Armc2, Ugp2, Cgnl1, Pcsk5, Greb1, Mtss1, Myo1e, Hrh1, Pmch, Ilf3, Rfc5, Stk3, Ptprd, Lrig3, Zc3hc1, Ntn1, Tmem86a, Sox11, Onecut3, Fnbp1, Epm2a, Nell1, Dgkd,
Prickle1, Tom1l2, Dcun1d4, Slco2b1, Sh3bp4, Blnk, Ankrd50, Nlrp3, Phactr1, Nog, Dennd4c, Gas6, Tram2, Rb1, Pla2g6, Arid1b, Dnajc15, Lbh, Srgap1, Adamts3, Arhgef17, Ell2, Sftpb, Plekha8, Moxd1,
Fgf9, Slc16a10, Pde8b, Rnf7, Atp2b4, Eml4, Rxfp1, Gpr39, Prep, Gemin5, Nek7, Plscr1, Sipa1l1, Ubl3, Myh13, Slc12a8, Ednra, Gpr157, Col4a4, Col6a3, Tcf7l2, Il17ra, Stk24, Mtnr1b, Prrx1,
Anxa11, Cngb3, Tcf4, Tob1, Phf21b, Ntf3, Pappa2, Slc24a3, Lrrc61, Mark2, Cdrt4, Ppfibp1, Rftn1, Dnm3, Ssh1, Znrf1, Rnf182, Kcng4, Kras, Ube2v1, Peli2, Morn3, Rab31, Ust, Prf1,
Padi1, Stat5b, Slc35f3, Thbd, Igf2r, Odf1, Fhl2, Mrpl19, F3, Ppp1r2, A1bg, Sfrp1, Aak1, Ryr3, Got1, Sytl5, Zfp36l1, Lyst, Syt6, Mark1, Enah, Tgm6, Acoxl, Scube1, Lnx1,
Smad1, Tanc1, Mdfic, Tg, Islr, Kifap3, Rbpj, Tbl1x, Itgb3, Tll1, Kif3b, Ptpn14, Hibadh, Arg1, Bicc1, Ddhd1, Spry2, Cyp1b1, Gbe1, Tnr, Eno1, Foxb1, Kcna1, Lrrc49, Fcgrt,
Tmem106b, Gli3, Chrm3, Klc1, Twsg1, Sema3f, Lrrc52, Ankrd55, Bmper, Ppib, B3gat1, Scml4, Banp, Rbpms, Slc7a10, Dmgdh, Rasgrf1, Vps37b, Slco2a1, Cnn3, Ahnak, Etfb, Alg14, Cdc14a, Zbtb20,
Col3a1, Dym, Bahcc1, Rhob, Bcl6, Stxbp6, Ptgfrn, Bcl9, Tns3, Lima1, Tnfaip8l3, Enpp2, Kdr, Galm, Thsd4, Glrb, Anxa2, Eya2, Clmn, Ksr1, Pank3, Col23a1, Musk, Cldn14, Robo2,
Trip4, Kcnk2, F11r, Ttf2, Mrpl33, Ccdc83, Prkcz, St3gal1, Pex26, Pnoc, Katnal1, Tecta, Fbln2, Pi15, Fahd2a, Gsx1, Nid2, Gse1, Rusc2, Prkar2a, Ctr9, Bace2, Dact2, Sox5, Efcab3,
Alcam, Pank2, Slc45a1, Litaf, Btbd10, Tgfa, Acvr2a, Hivep2, Sptlc1, Med12l, Cox6c, Dlc1, Glis3, Pdzrn3, Klf3, Gdf10, Egr2, Fstl1, Loxl2, Plcl1, Afap1, Myocd, Med4, Dcdc2a, Gulp1,
Fxn, Bcl2, Myo3a, Kcnq5, Tmprss2, Capn5, Hmbox1, Twist2, Col6a2, Lonp2, Zc3h7b, Kalrn, Chst9, Abhd12, Vldlr, Col4a6, Shprh, Phc2, Zswim2, Svil, Col8a2, Padi2, Rs1, Frg1, Lama5,
Fmnl1, Xdh, Rabgef1, Antxr2, Prok2, Naglu, Fn1, Tcof1, Zfand3, Lonrf1, Ipo13, Mlph, Mbd3l2, Usp36, Zmat4, Jazf1, Cap2, Dner, Myo5b, Faim, Map2k4, Map2k6, Hhat, Dhx16, Smoc1,
Lax1, Spty2d1, Xpr1, Arhgap18, Lsm4, Dusp26, Bfsp1, Hivep1, Scnn1b, Slc28a3, Slc35c1, Colec10, Tomm40l, Rapgef4, Nfkbia, Id2, Gpr149, Fabp9, Abca7, Zfpm1, Irf8, Map3k7, Igsf8, Arsg, Itfg2,
Tead1, Wscd2, Ctla4, Slc7a11, Aff1, Ptk2b, Negr1, Tcf12, Stc1, Nme1, Pitx2, Crtc3, Ugt1a10, Mgmt, Card11, Nt5m, Gfod1, Mycbpap, Opa3, Ssbp1, Asgr2, Usp24, Lama4, Gtf2ird2, Nln,
Kctd4, Snn, Tyw1, Lum, Capn13, Snx3, Luzp1, Scarb2, Ptbp2, Gprc5c, Ppp2r5a, Cntnap1, Rgs6, Atp12a, Gpx3, Plekha2, Whrn, Cdkn2b, Pxk, Casp8, Fbn2, Commd10, Col6a1, Ppcdc, Maf,
Tgfbr3, Kcnma1, Rps23, Acadm, Gdf5, Micall1, Nsmce1, Evl, Gas2, Nav1, Hoxd8, Atp6v0c, Stac2, Rbm25, Slc44a1, Sh3pxd2a, Gfra1, Sorcs2, Tnfsf15, Arfgap3, Ubtd2, Nxph3, Irak2, Pawr, Lyn,
Cdh13, Oaf, Papss1, Cdkal1, Adcy2, Sema6a, Krt8, Dpysl3, Prpf6, Dusp23, Hs3st3a1, Amotl2, Flnb, A4galt, Sh3bp5, Pabpc1, Dst, Smyd3, Mc2r, Cpxm2, Tagap, Oxtr, Rhbdd1, Rgl1, Raly,
Mrps22, Atp8b1, Tm4sf5, P2rx4, Bnc2, Smarca4, Tbce, Imp4, Cryl1, Dock7, Igsf3, Hpgd, Pitrm1, Rnf144a, Maml3, Mrpl22, Slc7a14, Tacr1, Med13l, Vcl, Myo5c, Cpsf6, Itga9, Sec24b, Ctdspl,
Abl1, Timp3, Zbp1, Eif2s2, Nup210, Clstn1, Pan3, C1qtnf7, Mbp, Nudt7, Elp3, Itm2c, Gpr83, Slc8a1, Acsl5, Pcolce2, Tpst1, Eeig2, Tmt1a, Rbms1, Lims1, Kif5c, Pde3a, Il12b, Rgs3,
Ncor2, Ubb, Fbxo32, Id3, Gal3st4, Frmd4b, Rasgef1b, Rnf144b, Pcca, Maml2, Ankrd44, Cxcl9, Drc2, Ptk7, Ptprf, Ttll2, Mgat5, Adamts5, Nek10, Slc31a1, Snx24, Slc7a1, Ddo, Nt5c1b, Zdhhc1,
Slc25a26, Slc38a1, Actn1, Dcn, Nav3, Ptbp1, Pisd, Popdc3, Slc26a7, Cldn23, Bst2, Grem2, Arhgap28, Dscam, Emb, Nrg1, Clpx, Fgf2, Sned1, Spn, Foxp1, Il17d, Tfam, Cmklr1, Nhej1,
Angpt4, Cttnbp2nl, Anpep, Rcn1, Tcf23, Itgb5, Me3, Ankfn1, Rab43, Rsad2, Txlnb, Guca2b, Cdon, Tmod1, Gng2, Rmnd5b, Dapk1, Znrf2, Pcp4l1, Prrg1, Bcar3, Mamdc2, Bmp7, Pgr, Nxn,
Dnajc11, Synj2, Sfxn1, Rap2b, Nrxn3, Ptprs, Farp1, Lrpprc, Slc22a1, Wdr81, Smpd3, Olfml2a, Coro2b, Ppp2r5c, Ccdc63, Fap, Tmem144, Bmp4, Kctd3, Nfkb1, Scarb1, P2ry14, Mpped1, Trps1, Wt1,
Fntb, Smox, Tle3, Lmod3, Gpd2
